GO term: CAK-ERCC2 complex
Species: Sus scrofa
Database: Gene Ontology annotations
Description: A protein complex formed by the association of the cyclin-dependent protein kinase activating kinase (CAK) holoenzyme complex with ERCC2.
Identifier: GO:0070516
Synonyms: cyclin-dependent protein kinase activating kinase holoenzyme-ERCC2 complex
Parent terms: is a nuclear protein-containing complex
Aspect: cellular component
Evidence codes: IEA electronic annotation

Genes annotated directly (2):
- CCNH (cyclin H): part of, IEA
- CDK7 (cyclin dependent kinase 7): part of, IEA
